# GOCC_TRANS_GOLGI_NETWORK

Organism: Mus musculus
Source: MSigDB 2026.2.Mm, GO cellular component

trans-Golgi network

Members (274):
Rab7b, Klhl20, Cln3, Plpp3, Cabp7, Fam91a1, Ap1s2, Osbp, Rab10, Car4, Golph3l, Tmem165, Azin2, Nmnat2, Rab6a, Arl5c, Slc30a5, Tbc1d23, Pik3c2a, Sorl1, Sting1, Trappc9, Chid1, Flna, Cracr2a,
Cpd, Bet1l, Pi4k2a, Rab30, Scamp1, Vamp2, Gnas, Vps54, Atxn2, Cby1, Chst2, Slc39a9, Ccdc186, Atp2c2, Bpnt2, 5730455P16Rik, Plekha8, Lrrk2, Marchf1, Lgr5, Relch, Pi4k2b, Atg9b, Optn, Ap3m1,
Aqp2, Myo18a, Lrba, Cd2ap, Rab38, Tjap1, Fut9, Ocrl, Slc9a7, Arl5a, Ap3s1, Ap4e1, Cimap3, Arfrp1, Snx9, Rac1, Gpr108, Ap4b1, Atp8a1, Cnst, Syt11, Vps13b, Atg9a, Ap3b2, Mme,
Ms4a6c, Nsg2, Arfip1, Rab29, Dnaaf6rt, Fer1l6, Gga2, Scamp2, Pcsk5, Dennd5a, Bsn, St3gal1, Eipr1, Lap3, Vps53, Kif13a, Tgfb2, Ms4a6b, Ap3m2, Yipf2, Rab11a, Dop1a, Gba1, Baiap3, Clba1,
Yipf7, Arfgef1, Slc9a8, Pheta2, Rab11fip3, Pheta1, Yipf5, Chst5, Llgl1, Stx6, Tgoln1, Dnaaf6, Rbfox1, Rab13, Scamp5, Ms4a6d, Yipf6, Myo1b, Pi4kb, Cttn, Arfip2, Nucb1, Ap4m1, Cdh1, Wdr11,
Rab31, Adam10, Tpst2, Dnm2, Mlana, Osbpl11, Gh, Gcnt1, Aftph, Ap4s1, Ap3b1, Syt17, Asap1, Plod3, Arl1, Pcsk4, Ap1m2, Wipi1, Ap1s3, Atp8b4, Hook2, Pcsk1n, Bok, Golga1, Gsap,
Atp9b, Otof, Rab21, Tgfbi, Arfgef2, Tpst1, Pcsk1, Slc2a4, Chst4, Gga1, Slc66a2, Pld4, Osbpl10, Slc30a6, Osbpl9, Snap25, Pclo, Bace1, Ap1b1, Snx32, Clvs2, Tmem230, Ift88, Grn, Vps51,
Gcc2, Ap1m1, Smpd4, Ntsr2, Scamp3, Wls, Yipf1, Clasp2, Lamp2, Furin, Ndst1, Becn1, Yipf4, B4galt5, Gbf1, Ccdc91, Golph3, Fut7, Stx4a, Clip3, Tmem45b, AU040320, Clvs1, Vamp5, Atp9a,
Arap1, Gga3, Tmem79, Atp8b1, Phaf1, Crhr1, Golt1a, Caln1, Marchf4, Scamp4, Sys1, Prkd1, Trappc6b, Tas2r118, Bicd1, Gorab, Igf2r, Gper1, Inpp5k, Ap1g1, Ms4a7, Atp2c1, Birc6, Slc35b3, Scoc,
Ttpal, Slc11a2, Tepsin, Chac1, Slc35b2, Atp8b5, Hid1, Elapor1, Nlrp3, Pcsk7, Cerk, Nsg1, Rgs20, Stx11, Ap1s1, Arl5b, Ap3s2, Prepl, Stx8, Atp8b3, Trappc6a, Marchf9, Bace2, Parp12, Atp7a,
Mmp24, Postn, Pick1, M6pr, Slc24a5, Atp8a2, Rab14, Coro7, Cptp, Ap1g2, Ap3d1, Arf1, Fut4, Atp8b2, Nbea, Vamp4, Atp7b, Fcmr, Rab32, Pam, Stx16, Dpy30, Ap2b1, Cltb

Exact source: GO:0005802
